Disease: ectodermal dysplasia 10B
Species: Homo sapiens
Database: Rat Genome Database disease ontology annotations
Description: A hypohidrotic ectodermal dysplasia that has material basis in homozygous or compound heterozygous mutation in the EDAR gene on chromosome 2q13.
Identifier: DOID:0111665
Synonyms: AUTOSOMAL RECESSIVE HYPOHIDROTIC ECTODERMAL DYSPLASIA SYNDROME; ECTD10B; ectodermal dysplasia 10B, hypohidrotic/hair/nail type, autosomal recessive; ECTODERMAL DYSPLASIA 10B, HYPOHIDROTIC/HAIR/TOOTH TYPE, AUTOSOMAL RECESSIVE; EDA
Parent terms: is a autosomal recessive disease; is a hypohidrotic ectodermal dysplasia
Evidence codes: EXP inferred from experiment; IAGP association of genotype and phenotype

Genes annotated directly (2):
- EDARADD (EDAR associated via death domain): EXP from CTD; IAGP from ClinVar; IAGP from ClinVar PMID:25741868
- EDAR (ectodysplasin A receptor): EXP from CTD; IAGP from OMIM; IAGP from ClinVar PMID:28492532
